Organism: Homo sapiens
Source: Gene Ontology annotations
Aspect: biological process
Evidence codes: IDA direct assay; ISS sequence or structural similarity

Genes annotated directly (2):
- EPHA7 (EPH receptor A7): involved in, ISS
- MOB1B (MOB kinase activator 1B): involved in, IDA PMID:15197186

Further genes annotated to more specific terms (7):
RASSF2, CHP1, VEGFA, NEK10, NRG1, ERRFI1, TOM1L1

GO term: regulation of protein autophosphorylation
Any process that modulates the frequency, rate or extent of addition of the phosphorylation by a protein of one or more of its own residues.
Identifier: GO:0031952
Synonyms: regulation of protein amino acid autophosphorylation
Parent terms: is a regulation of protein phosphorylation
Regulates: regulates protein autophosphorylation
Child terms with annotated genes: negative regulation of protein autophosphorylation (2); positive regulation of protein autophosphorylation (5); regulation of peptidyl-tyrosine autophosphorylation (1)
